Organism: Caenorhabditis elegans
Source: WormBase anatomy annotations

Genes expressed here (2):
- mab-5 (Homeobox protein mab-5): WBPaper00001798
- pag-3 (Zinc finger protein GFI1 homolog pag-3): WBPaper00002800; WBPaper00005229

Structure: P11.aaa
post-embryonic cell of pedigree P11.aaa
Identifier: WBbt:0007226
Parent terms: is a post-embryonic cell
